# positive regulation of small intestinal transit

Organism: Mus musculus
Source: Gene Ontology annotations
Aspect: biological process
Evidence codes: IEA electronic annotation; ISO sequence orthology

Any process that increases the frequency, rate or extent of any small intestinal transit process, the migration of ingested material along the length of the small intestine.

Genes annotated directly (2):
- Ghrl (ghrelin): involved in, ISO
- Ghsr (growth hormone secretagogue receptor): involved in, ISO; IEA

Identifier: GO:0120058
Synonyms: positive regulation of small bowel transit; positive regulation of small intestine transit
Parent terms: is a positive regulation of digestive system process; is a regulation of small intestinal transit
Regulates: positively regulates small intestinal transit
